Memory Cd4+ T Cell (id:411)
Homo sapiens, Enrichr library HuBMAP ASCT plus B augmented w RNAseq Coexpression

Set type: marker genes of a cell type
Resource: https://hubmapconsortium.github.io/ccf-asct-reporter/

Genes (101):
TRBV7-2, PYHIN1, CD28, GZMH, TRAV14DV4, TRAV13-1, CTLA4, TRBC1, BTN3A1, SIRPG, GBP5, THEMIS, GZMK, XCL2, TRBV9, IL32, TRAV29DV5, GIMAP7, TRAV12-3, CD2, IFNG, CD96, SCML4, TRBV3-1, CD6,
ITK, TRBV29-1, ITGA1, JAML, TRAV5, KLRB1, IL7R, TRAV1-2, IL2RB, CXCR6, LCK, TRAV19, TRAV4, KLRK1, CD3G, TRAV8-6, TRGC2, GZMA, GIMAP4, TRBV2, TRBV6-2, TRAV12-1, TRBV6-1, GIMAP6, GPR174,
TRAV8-2, GBP4, IL18RAP, ICOS, P2RY10, GPR171, TNFSF8, CD40LG, PTGDR, TRBV4-1, CD8B, CD247, TRAV9-2, PTPRC, TRAV8-3, TRDV1, TRAV26-1, CD3D, TRBV7-8, PRF1, GIMAP5, GBP2, TRBV5-1, TRAV8-4, TRBV7-9,
ZAP70, GRAP2, TRBV6-5, TRBC2, ZNF831, TRAV12-2, SLAMF6, CD3E, TRAV17, TRAV21, TRGV10, FASLG, GIMAP1, TRAV13-2, CD5, GIMAP8, GZMB, SH2D1A, TRBV20-1, TRAT1, GVINP1, GNLY, UBASH3A, TRAC, TRBV19,
TIGIT
